Asymmetric Diabetic Proximal Motor Neuropathy
Homo sapiens, DisGeNET, curated associations

UMLS: C0271674
Class: Disease or Syndrome

Associated genes (14):
- CASP3 (caspase 3): score 0.30; CTD; 1 papers
- CAT (catalase): score 0.30; CTD; 1 papers
- CHRM2 (cholinergic receptor muscarinic 2): score 0.30; CTD; 1 papers
- GRM5 (glutamate metabotropic receptor 5): score 0.30; CTD; 1 papers
- HGF (hepatocyte growth factor): score 0.30; CTD; 1 papers
- INSR (insulin receptor): score 0.30; CTD; 1 papers
- LEPR (leptin receptor): score 0.30; CTD; 1 papers
- MME (membrane metalloendopeptidase): score 0.30; CTD; 1 papers
- MMP2 (matrix metallopeptidase 2): score 0.30; CTD; 1 papers
- MMP9 (matrix metallopeptidase 9): score 0.30; CTD; 1 papers
- NTF3 (neurotrophin 3): score 0.30; CTD; 1 papers
- SGK1 (serum/glucocorticoid regulated kinase 1): score 0.30; CTD; 1 papers
- TGFB1 (transforming growth factor beta 1): score 0.30; CTD; 1 papers
- TLR4 (toll like receptor 4): score 0.30; CTD; 1 papers
